# positive regulation of lymphocyte migration

Organism: Bos taurus
Source: Gene Ontology annotations
Aspect: biological process
Evidence codes: IEA electronic annotation

Any process that activates or increases the frequency, rate or extent of lymphocyte migration.

Genes annotated directly (2):
- MADCAM1 (mucosal vascular addressin cell adhesion molecule 1): involved in, IEA
- JAM2 (junctional adhesion molecule 2): involved in, IEA

Further genes annotated to more specific terms (17):
RHOA, CCL3, AIF1, PYCARD, P4HB, PTK2B, A0AAA9TJD5, ADAM17, WNT5A, ABL1, DOCK8, ADAM10, OXSR1, CCL5, FADD, WNK1, ASCL2

Identifier: GO:2000403
Parent terms: is a positive regulation of mononuclear cell migration; is a regulation of lymphocyte migration
Regulates: positively regulates lymphocyte migration
Child terms with annotated genes: positive regulation of lymphocyte chemotaxis (9); positive regulation of T cell migration (15)
